# cfa-miR-216a

Organism: Canis lupus familiaris
Source: miRDB v6.0
Method: targets predicted by MirTarget, scored from 50 to 100; a score above 80 is most likely real

Predicted targets, score 80 to 90 (47):
- ADIPOR1 (adiponectin receptor 1)
- ADNP2 (ADNP homeobox 2)
- ARID1A (AT-rich interaction domain 1A)
- BMP10 (bone morphogenetic protein 10)
- C25H8orf58 (chromosome 25 C8orf58 homolog)
- CAPZA2 (capping actin protein of muscle Z-line subunit alpha 2)
- CD180 (CD180 molecule)
- CHMP1B (charged multivesicular body protein 1B)
- CMPK1 (cytidine/uridine monophosphate kinase 1)
- CRTAP (cartilage associated protein)
- CUX2 (cut like homeobox 2)
- DCBLD2 (discoidin, CUB and LCCL domain containing 2)
- ETFA (electron transfer flavoprotein subunit alpha)
- FMO5 (flavin containing dimethylaniline monoxygenase 5)
- FRMD5 (FERM domain containing 5)
- GPR141 (G protein-coupled receptor 141)
- HARS2 (histidyl-tRNA synthetase 2, mitochondrial)
- HMGB1 (high mobility group box 1)
- HOOK1 (hook microtubule tethering protein 1)
- IL31RA (interleukin 31 receptor A)
- JAK2 (Janus kinase 2)
- KIF16B (kinesin family member 16B)
- KLHL35 (kelch like family member 35)
- LAMP2 (lysosomal associated membrane protein 2)
- LEKR1 (leucine, glutamate and lysine rich 1)
- LIPG (lipase G, endothelial type)
- LOC487977 (cell surface glycoprotein CD200 receptor 1)
- MLLT11 (MLLT11 transcription factor 7 cofactor)
- NEK7 (NIMA related kinase 7)
- NETO1 (neuropilin and tolloid like 1)
- NIT2 (nitrilase family member 2)
- OGA (O-GlcNAcase)
- PDIK1L (PDLIM1 interacting kinase 1 like)
- PIK3CA (phosphatidylinositol-4,5-bisphosphate 3-kinase catalytic subunit alpha)
- PPAT (phosphoribosyl pyrophosphate amidotransferase)
- PTGS2 (prostaglandin-endoperoxide synthase 2)
- SLC16A7 (solute carrier family 16 member 7)
- SLC1A2 (solute carrier family 1 member 2)
- SLC39A12 (solute carrier family 39 member 12)
- SMAD2 (SMAD family member 2)
- SMC4 (structural maintenance of chromosomes 4)
- TMEM135 (transmembrane protein 135)
- TSTD3 (thiosulfate sulfurtransferase like domain containing 3)
- TTC9 (tetratricopeptide repeat domain 9)
- YIPF6 (Yip1 domain family member 6)
- ZBTB4 (zinc finger and BTB domain containing 4)
- ZFC3H1 (zinc finger C3H1-type containing)

Predicted targets, score 90 to 100 (23):
VPS26A, NHLH2, CSK, PBK, PRCP, TENT2, MLLT3, ITCH, TMEM161B, ZBTB2, CD55, GNA14, PRDM15, CADM2, LURAP1L, PDK1, IL36RN, SRPK2, DTD2, LRRC4C, CLK4, DCLRE1A, EGR3

Transcript models since retired from RefSeq, score 80 or more (124):
XM_003431776, XM_003432034, XM_003432249, XM_003433339, XM_005615292, XM_005615318, XM_005615513, XM_005616682, XM_005617293, XM_005617396, XM_005617746, XM_005619519, XM_005619520, XM_005619521, XM_005619522, XM_005619523, XM_005619524, XM_005622087, XM_005622227, XM_005622228, XM_005622830, XM_005622831, XM_005622832, XM_005624676, XM_005625565,
XM_005626529, XM_005627188, XM_005627805, XM_005627809, XM_005627810, XM_005627811, XM_005628204, XM_005628205, XM_005628206, XM_005629260, XM_005630970, XM_005630973, XM_005630974, XM_005631002, XM_005631099, XM_005631100, XM_005631101, XM_005633267, XM_005633847, XM_005634606, XM_005634607, XM_005637569, XM_005640478, XM_005641432, XM_014106795,
XM_014107005, XM_014107323, XM_014107829, XM_014107830, XM_014108426, XM_014108431, XM_014108875, XM_014108876, XM_014110413, XM_014110910, XM_014111116, XM_014111329, XM_014111552, XM_014111553, XM_014111554, XM_014111555, XM_014111556, XM_014111557, XM_014111840, XM_014111841, XM_014111903, XM_014112250, XM_014112349, XM_014112563, XM_014112564,
XM_014112565, XM_014112567, XM_014113199, XM_014113758, XM_014115231, XM_014115427, XM_014115527, XM_014117449, XM_014117832, XM_014118255, XM_014118849, XM_014119259, XM_014119284, XM_014119297, XM_014119298, XM_014119301, XM_014119789, XM_014119796, XM_014119808, XM_014119832, XM_014119866, XM_014119962, XM_014120621, XM_014120751, XM_014120752,
XM_014120753, XM_014121147, XM_014121148, XM_014121149, XM_014122413, XM_014122419, XM_014122425, XM_537186, XM_537217, XM_538259, XM_540501, XM_543942, XM_545071, XM_545211, XM_548552, XM_549041, XM_844180, XM_844605, XM_844638, XM_845216, XM_846955, XM_848148, XM_856322, XM_861095
